zolpidem
Homo sapiens, DSigDB

Evidence: ChEMBL activity

Targets (1):
- HSD17B10 (hydroxysteroid 17-beta dehydrogenase 10): Potency 31622.8 nM
